GO term: retrograde transport, endosome to Golgi
Species: Saccharomyces cerevisiae S288C
Database: Gene Ontology annotations
Description: The directed movement of membrane-bounded vesicles from endosomes back to the trans-Golgi network where they are recycled for further rounds of transport.
Identifier: GO:0042147
Synonyms: retrograde (endosome to Golgi) transport
Parent terms: is a endosomal transport; is a cytosolic transport
Child terms with annotated genes: early endosome to Golgi transport (12); late endosome to Golgi transport (1)
Aspect: biological process
Evidence codes: IBA biological aspect of ancestor; IDA direct assay; IEA electronic annotation; IGI genetic interaction; IMP mutant phenotype; IPI physical interaction; NAS non-traceable author statement

Genes annotated directly (47):
- VPS54 (Vps54p): involved in, IDA PMID:12686613; NAS PMID:12686613; IEA; IBA
- BET3 (TRAPP complex core subunit BET3): involved in, NAS PMID:16314430
- SNC2 (SNAP receptor SNC2): involved in, NAS PMID:9565594
- YPT7 (Rab family GTPase YPT7): involved in, IPI with VPS35 PMID:22593205
- LAA1 (AP-1 complex accessory protein LAA1): involved in, IGI with CHC1 PMID:16687571; IMP PMID:16687571; IBA
- VPS5 (sorting nexin 1): involved in, IPI with VPS29, VPS35, VPS17 PMID:9700157; NAS PMID:9700157; IBA; IEA
- VPS55 (Vps55p): involved in, IDA PMID:18216282; IBA
- TRS33 (Trs33p): involved in, NAS PMID:16314430
- SNX41 (Snx41p): involved in, IMP PMID:12554655; IDA PMID:28026081; IEA
- CDC50 (aminophospholipid translocase regulatory protein CDC50): involved in, IMP PMID:28057802
- YHL017W (uncharacterized protein): involved in, IBA
- VPS30 (beclin 1): involved in, IGI with VPS38 PMID:12244127; IMP PMID:12244127
- VPS53 (Vps53p): involved in, IDA PMID:12686613; NAS PMID:12686613; IEA; IBA
- VPS51 (Vps51p): involved in, IDA PMID:12686613; NAS PMID:12686613
- VPS35 (retromer subunit VPS35): involved in, IPI with VPS29 PMID:9700157; NAS PMID:9700157; IEA; IBA
- DOP1 (Dop1p): involved in, IMP PMID:16301316; IBA
- SNC1 (SNAP receptor SNC1): involved in, NAS PMID:10397773
- BET5 (TRAPP subunit BET5): involved in, NAS PMID:16314430
- VPS1 (dynamin-like GTPase VPS1): involved in, IDA PMID:42477131; IMP PMID:42477131
- PTM1 (Ptm1p): involved in, IBA
- MON2 (Mon2p): involved in, IMP PMID:16301316; IBA
- VPS29 (retromer subunit VPS29): involved in, IPI with VPS35 PMID:9700157; NAS PMID:9700157; IBA
- RIC1 (Ric1p): involved in, IGI with IMH1 PMID:10990452; IMP PMID:10990452; IPI with YPT6 PMID:10990452; NAS PMID:10990452; 1 more
- TRS23 (TRAPP subunit TRS23): involved in, NAS PMID:16314430
- RGP1 (Rgp1p): involved in, IPI with YPT6 PMID:10990452; NAS PMID:10990452; IMP PMID:11082047; IBA
- TDA3 (Tda3p): involved in, IGI with VTI1 PMID:21441304; IMP PMID:21441304; IPI with BTN2 PMID:21441304; IBA
- ANY1 (Any1p): involved in, IGI with CDC50 PMID:28057802; IGI with CDC50, CRF1, LEM3 PMID:28057802; IGI with CDC50, LEM3 PMID:28057802; IGI with RGP1 PMID:28057802; 2 more
- TRS31 (TRAPP subunit TRS31): involved in, NAS PMID:16314430
- ATG20 (Atg20p): involved in, IDA PMID:28026081; IEA
- RHB1 (putative GTPase RHB1): involved in, IMP PMID:17101785
- PEP8 (retromer subunit PEP8): involved in, IPI with VPS29, VPS35, VPS5, VPS17 PMID:9700157; NAS PMID:9700157; IBA; IEA
- TRS130 (transport protein particle complex II subunit TRS130): involved in, NAS PMID:16314430
- VPS68 (Vps68p): involved in, IDA PMID:18216282; IBA
- VPS501 (sorting nexin family protein): involved in, IBA
- TLG1 (Tlg1p): involved in, NAS PMID:10397773; NAS PMID:9565594
- TCA17 (Tca17p): involved in, NAS PMID:16314430
- YPT6 (Rab family GTPase YPT6): involved in, IMP PMID:10990452; IMP PMID:11160819; IGI with VPS35 PMID:12401784; IGI with TLG2 PMID:12401784; 3 more
- TLG2 (t-SNARE syntaxin TLG2): involved in, NAS PMID:10397773; NAS PMID:9565594
- MVP1 (Mvp1p): involved in, IMP PMID:24567361; IEA; IBA
- VTI1 (v-SNARE protein VTI1): involved in, NAS PMID:10397773; NAS PMID:9565594; IBA
- VPS17 (retromer subunit VPS17): involved in, IPI with VPS29, VPS35, VPS5 PMID:9700157; NAS PMID:9700157; IEA; IBA
- TRS65 (Trs65p): involved in, NAS PMID:16314430
- BTN2 (Btn2p): involved in, IMP PMID:17101785
- VPS52 (Vps52p): involved in, IDA PMID:12686613; NAS PMID:12686613; IBA
- TRS20 (TRAPP subunit TRS20): involved in, NAS PMID:16314430
- TRS120 (TRAPPII-specific subunit TRS120): involved in, NAS PMID:16314430
- SNX4 (Snx4p): involved in, IDA PMID:28026081

Complexes and other annotated entities (8):
- Endosomal SNARE complex TLG2-VTI1-TLG1-SNC1: involved in, NAS PMID:10397773
- Endosomal SNARE complex TLG2-VTI1-TLG1-SNC2: involved in, NAS PMID:9565594
- GARP tethering complex: involved in, NAS PMID:12686613
- Retromer complex: involved in, NAS PMID:9700157
- Ric1-Rgp1 guanyl-nucleotide exchange factor complex: involved in, NAS PMID:10990452
- SNX4-ATG20 sorting nexin complex: involved in, IDA PMID:28026081
- SNX4-SNX41 sorting nexin complex: involved in, IDA PMID:28026081
- TRAPP II complex: involved in, NAS PMID:16314430

Further genes annotated to more specific terms (7):
- SNX3 (Snx3p)
- YPT31 (Rab family GTPase YPT31)
- ENT5 (Ent5p)
- YPT1 (Rab family GTPase YPT1)
- RCY1 (Rcy1p)
- YPT32 (Rab family GTPase YPT32)
- ENT3 (Ent3p)
